Organism: Mus musculus
Source: TFLink, small-scale evidence

Targets (3):
- Nanos3 (nanos C2HC-type zinc finger 3): inferred by curator [TRRUST]; PMID 22265908, 29087512
- Nos3 (nitric oxide synthase 3, endothelial cell): inferred by curator [TRRUST]; PMID 22265908, 29087512
- Bbc3 (BCL2 binding component 3): inferred by curator [TRRUST]; PMID 21159964, 29087512

Transcription factor: Ddit3 (DNA-damage inducible transcript 3)
